Dehydrolithocholic Acid
Homo sapiens, Probes & Drugs

Targets (4):
- GPBAR1 (G protein-coupled bile acid receptor 1): cellular pActivity 6.57
- NR1I2 (nuclear receptor subfamily 1 group I member 2): agonist; biochemical pActivity 4.8
- USP2 (ubiquitin specific peptidase 2): biochemical pActivity 4.49
- VDR (vitamin D receptor): agonist; biochemical pActivity 6.54
